GO term: protein-DNA covalent cross-linking activity
Species: Saccharomyces cerevisiae S288C
Database: Gene Ontology annotations
Description: Catalysis of the cross-link between a protein and a DNA abasic site, forming a thiazolidine linkage between a DNA ring-opened abasic site and the alpha-amino and sulfhydryl substituents of cysteine residue of the protein.
Identifier: GO:0160129
Parent terms: is a lyase activity
Aspect: molecular function
Evidence codes: IBA biological aspect of ancestor

Genes annotated directly (1):
- YMR114C (putative peptide hydrolase): enables, IBA
